Disease: congenital anomalies of the kidney and urinary tract 1
Species: Homo sapiens
Database: Rat Genome Database disease ontology annotations
Description: A congenital anomalies of the kidney and urinary tract that has material basis in heterozygous mutation in the DSTYK gene on chromosome 1q32.
Identifier: DOID:0080206
Synonyms: CAKUT1; congenital anomalies of kidney and urinary tract 1; nonsyndromic renal hypodysplasia 1; RHDNS1
Parent terms: is a congenital anomalies of the kidney and urinary tract
Evidence codes: EXP inferred from experiment; IAGP association of genotype and phenotype

Genes annotated directly (4):
- CELSR3 (cadherin EGF LAG seven-pass G-type receptor 3): IAGP from ClinVar
- DSTYK (dual serine/threonine and tyrosine protein kinase): EXP from CTD; IAGP from ClinVar; IAGP from OMIM; 3 more
- PAX2 (paired box 2): IAGP from ClinVar PMID:22213154; IAGP from ClinVar PMID:25741868
- RNF135 (ring finger protein 135): IAGP from ClinVar
